Organism: Caenorhabditis elegans
Source: Gene Ontology annotations
Aspect: molecular function
Evidence codes: IBA biological aspect of ancestor; IDA direct assay; IEA electronic annotation

Genes annotated directly (3):
- gob-1: enables, IDA PMID:16197937; IDA PMID:24992307; IEA
- tps-1 (Alpha,alpha-trehalose-phosphate synthase): enables, IBA
- tps-2 (Alpha,alpha-trehalose-phosphate synthase;Trehalose-6-phosphate phosphatase C-terminal domain-containing protein): enables, IBA

GO term: trehalose-phosphatase activity
Catalysis of the reaction: alpha,alpha-trehalose 6-phosphate + H2O = alpha,alpha-trehalose + phosphate.
Identifier: GO:0004805
Synonyms: trehalose phosphatase activity
Parent terms: is a sugar-phosphatase activity
